Gene list: EGR1
Species: Homo sapiens
Database: Harmonizome dataset JASPAR Predicted Human Transcription Factor Targets 2025
Description: early growth response 1. The protein encoded by this gene belongs to the EGR family of C2H2-type zinc-finger proteins. It is a nuclear protein and functions as a transcriptional regulator. The products of target genes it activates are required for differentitation and mitogenesis. Studies suggest this is a cancer suppressor gene. [provided by RefSeq, Dec 2014] (NCBI Entrez Gene Database, 1958)
Link: https://ncbi.nlm.nih.gov/gene/1958
Set type: transcription factor
Association: target gene-transcription factor associations predicted using known transcription factor binding site motifs
Measurement: association by computational motif search

Genes (2500):
PPP3CA, MYCBP2, COG1, EXOC7, ASMTL, EGLN3, PRKCA, LRFN1, ELOVL2, SLCO5A1, CASC3, SPRED1, PRRT4, LSAMP, CABIN1, LRIG1, POU3F1, KIAA0319, USP12, ZNF787, CRLF2, DCHS1, BRD4, MMP16, CERS1,
CHD1, ELFN2, WASF2, PACSIN2, USF2, DPEP3, BCL11B, PRDM6, ARHGAP12, CHD6, IGDCC4, PCSK1N, CREBBP, ATXN1, KRTAP10-4, RBFA, TBX2, SHANK3, RORA, ANKMY1, FBXL15, KLHL21, CLEC16A, GIGYF1, WNT10B,
POGZ, B3GAT1, GNAQ, DGKI, TXNL4A, TUBA1C, SLITRK4, TMEM271, LOC102724428, ARHGAP28, NSD3, TMEM87B, CACNA1H, TCFL5, PGBD5, PCBP3, KMT2C, ZDHHC9, SLC39A13-AS1, ADAMTS10, CNOT6L, CFAP410, TUBGCP2, ASPNAT, NAA38,
DAZAP1, CTXN1, RGPD2, PMEPA1, GRID1, MEX3D, HCN2, H4C15, DLGAP3, PAXIP1, POU3F3, PTPRN2, PCBP1, FAM171A1, RASGEF1C, PNCK, CLASP1, MIA3, SMCO4, RAB40B, SLC25A6, CDYL2, CALY, STK39, BCLAF3,
ZBTB2, USP48, SFMBT1, MEIS1, SLIT3, LRFN2, BRD3, PDGFA, ADCY9, SYCP2, JAG2, CCDC85C, KMT5B, KCNMA1, COLEC12, ST3GAL2, CD47, SLC2A12, SEMA3G, SHISA6, REV1, RGS17, OPN4, FAM193B, SNX12,
RNF24, SULT4A1, STON2, ETF1, MAGEA1, TAF5L, FOXP1, LPAR1, CHUK, PTPRT, PHF13, NPY5R, PCDH11X, JAZF1, STRBP, LGI2, KHSRP, BRD1, FAM78A, PANX2, SERPINA9, EPHX2, CEACAM20, APOBEC1, OVGP1,
MPC1, CNTN3, MAZ, SLC6A9, SMIM44, ZNF200, SLC75A1, ADRA1D, PXDN, EPB41L3, RAPGEF1, ANP32E, VCY1B, SMKR1, BAG6, CTDSPL, GSE1, TXNDC5, CHSY1, ATP2B4, PPP2R3B, AUTS2, TJP1, L3MBTL2, RPH3AL,
OR6J1, UBL4A, GRB10, SH3D19, POTEH, FSTL3, NR4A3, NANOS1, GXYLT1, GOLGA8A, NXN, IFFO2, RASGEF1A, FBXL14, URB2, FBXL16, AKT2, DDX18, ZBTB18, RYR3, NCAPH2, SP4, SETD5, CHTF8, DERPC,
KCNJ4, PCDH11Y, SIAH3, PURB, ZNF467, KCNQ3, JAK1, FBXL3, CIB3, GAB2, EGR3, LRP12, ENTREP2, WNT16, BOC, ADRA2C, SRFBP1, BLACAT1, LRRC4B, AHCTF1, LIPT2-AS1, EPB41L4B, CRYBG2, TIGD5, ZMYND19,
SCO2, SH3BP4, MAP3K9, CLSTN1, CDKN2A, RCOR1, POTEM, CNKSR3, GPR139, TTC9, CHST9, BEGAIN, GPR153, LNX1, NKX6-2, KATNAL2, ADAMTS16, HERC1, TAL1, PSMD13, SIRT3, ARHGAP21, AGPAT3, CD55, GPRIN1,
STK24, SHANK1, PHF21B, PYM1, HP1BP3, RELN, TENT4A, NOL4L, APOM, ANKRD44, PTBP3, PCDHB16, KIAA0930, GLIS1, HDDC2, SS18L1, NUP210, ST20-MTHFS, SAMD1, ZDHHC15, CD5, AHDC1, PPP1R13B, PATZ1, MBOAT2,
ACTR6, SCUBE1, PUDP, GPC1, ATAD1, TBX18, HNRNPC, CAMSAP1, TMCC1, FOXD1, DACH1, ATP2B1, MYZAP, POLR2J3, QSOX2, EZH2, MAFA, ZNF860, ZNF667, ZNF236, NOTCH1, ABL2, HS3ST3B1, PITPNM3, MAP3K1,
DENND4A, ARHGAP39, LMBR1, PALM, CMIP, PFKL, OTUD7A, PARD3, WIZ, CDH2, SULT1C3, CNOT12, NLRP5, ZNF652, PURG, PHIP, SST, RHOXF2, ARHGEF15, MMP9, ARHGAP32, OLFM2, UNC79, BTBD7, AFF2,
OCA2, GABRG1, TMSB15C, TMCC3, CBX4, ZNF480, SLC38A2, KCNH2, USP9X, ANKRD28, CORIN, PER3, NKAIN2, TSPY10, UBE2M, LRRN2, PDS5A, SH3GL1, TMEM185A, NRAS, MAF, MVB12B, SOX1, CTF1, SH3RF1,
DENND5B, LONP1, C2CD4C, ISY1-RAB43, SORCS3, YWHAG, DOCK4, PIK3R5, RNF212, PHKA1, BMP3, SAP130, GPR68, CHST1, FAM171B, TUBB2B, LAMA1, WNT2, ETV3, FGFR2, PRR20E, CLMN, SHANK2, ABLIM2, NME3,
MNX1, CBX7, HOXD3, GDF11, NHS, EMD, CHST13, TRIM3, SSC4D, KCNA7, PPP1R1C, NRG3, TEAD4, TSPAN18, VAV2, CARD10, CD300LB, ZNF367, CXCL11, LY75-CD302, FIGNL2, OTUD4, MAFG, CHCHD7, FNBP1,
GRIK3, SLC7A3, WRN, DPYSL4, GPR12, GSPT1, YBX2, RPL7A, MED22, SMURF1, PSMA7, STMN4, TRPC7, TTLL12, L1CAM, DUSP7, CHCT1, TAC4, TSGA13, SSX2IP, MRPL40, SLC9D1, RIMS2, AVPR2, PLAG1,
SP3, NOG, FOXQ1, NCKAP1, NFYB, LMX1B, IRF2BP2, PIM2, TFDP1, IFT25, AMFR, FAM53B, ZBTB22, KANSL1L, KCNIP2, RAB33A, NBPF1, DPEP2, HNRNPA0, MED13L, TLE3, KDELR2, FLRT1, SIX5, ZNF277,
TMPRSS9, TCF3, MYO1E, ZSWIM9, PUSL1, TOP2B, NPPC, HSPG2, KISS1, NR3C2, FAM110C, GCDH, KLF16, GRIK1, FMNL3, ARL4C, ELFN1, PANK4, TTC28, FAM217B, TMEM18, TMEM59L, NRXN2, PDZD4, MAP1LC3B,
DVL1, FAM89A, DACT3, MSH5, WNT3A, FAM124A, BNC1, SLC25A22, GALE, CBLN1, ZBTB12, PEMT, MLLT11, ADCK2, ARHGDIA, KDM5B, SMN1, RNF216, HDGFL3, AKAP8, ALOX12B, FGF22, CAMK1D, HS6ST1, MYO9A,
USP13, AGAP3, SLC44A5, MTRR, TPPP, DCUN1D2, BICD2, ZBED4, HECTD4, RGS7, EPHB1, MKI67, CLPTM1L, ADGRL1, MLLT1, CDON, FAM171A2, ELMO1, FOXK1, ANKRD29, FAM131B, LRRC75A, GAK, PIEZO1, CYTH1,
CDT1, DHX15, RCAN1, LMNB2, STRN4, POLR1D, LDB2, CTAG1B, GNA13, PPTC7, HCN1, HTR7, MTCL2, PPP4R1, ZNF768, CLTCL1, IRS1, NACC2, RFLNA, THOC7, PFKFB3, NKAIN3, FST, GPRIN3, GNG4,
TNIK, MC5R, HNRNPUL2, TLE2, FOXP2, TBCD, ST8SIA3, OTUD5, PRICKLE1, ITGA9, ZDHHC3, TXLNB, XPO1, MEN1, RASGRP2, RAP1GAP, QRICH1, CREB3L2, SLC9A3, HYOU1, HOMER3, GIT1, LRRC3, EEFSEC, RASA3,
TRARG1, PIGU, PSMG4, RNASET2, ANKRD50, SLC17A3, LSM14B, PHF2, ANKRD13D, UNKL, THAP12, MYT1L, ADCY8, REEP5, B3GALNT2, PDZD8, MEAF6, MBOAT1, SORT1, MYO10, CHRM4, KIF3B, TOX2, ADCY6, FADS6,
DOCK11, RAB3A, PIP4K2B, TWIST1, CD24, CFAP95, AAK1, LONRF1, HEYL, SRP54, LMO2, RAB9B, SPMIP2, DNAJC14, ZNF605, CHFR, SIX2, MAP6D1, VSTM2L, TMEM187, PPP1R1B, HMGA1, LOC102724560, DNAJC21, CFAP90,
AK3, GAD2, PYCR3, INHBB, HNRNPD, KLHL26, EPB41L2, RRAGD, TRIM33, SLC32A1, DENND6B, KCTD12, DGKD, PITPNA, NRCAM, SHB, MECOM, SPDYE10, TMEM175, CAMKV, THRB, WNT7B, ZFTRAF1, ILRUN, MACROD1,
MED13, FASN, ADGRB3, DNMT3A, ELOF1, SYNCRIP, TCF15, SYT7, IQSEC1, MYO5A, LINGO3, ANHX, UBE2Q1, SH3PXD2B, SUMO2, NALCN, RBFOX3, ZMAT1, FCHSD2, SPTSSA, LRP8, ZNF557, MBD3L3, KIF13A, GAREM1,
CRH, SIN3A, RPUSD1, RBFOX2, TTC9C, KCNJ11, UBE2QL1, MNT, SPATA2L, ATG4B, THAP4, USB1, CCDC40, RARS1, SLC6A3, SVIL, TMEM39A, POGLUT1, SEL1L3, VDR, RNF126, CACNA2D3, RGS12, MYH7, GPR161,
SLC7A5, JUND, TUG1, PGP, TNFSF14, AGRN, LRRC27, PPP6R2, SANBR, SLC25A23, RHOBTB1, DYNC1I1, NIN, RNF208, SMN2, DENND1A, IDI2, OR5M1, MAP2K5-DT, ST8SIA6, DENND1B, AQP5, CASKIN1, DOK7, PLXND1,
SAMD10, CRLF1, SHC2, RHPN2, GDF7, GJA3, PLEKHA7, COPG2, CHKB, UBTD2, RNF157, BEX2, TTLL11, TARBP1, APOLD1, SMAD2, NXPH4, RBPMS2, ABHD17A, CEBPA, LAMA5, CT45A8, SDC3, AGO2, AFAP1,
MAPK1, CPNE7, COMMD3-BMI1, ATP5PD, ZBTB14, CNN3, STAU2, ANKRD17, EIF3K, LARP6, RAD21L1, EPHB2, AATF, VPS26B, MAP2K3, MYO1D, DSCAM, TEX22, MEGF6, IQSEC2, DIRAS1, MAPK12, WDR1, RHOT1, MBNL3,
EIF4G3, BBS9, ASH1L, MSTO1, SFRP5, NOTCH2NLB, SLC36A4, DCAF1, TTC7B, RFFL, NALF1, C1D, MYO5B, PYGO1, SEC16A, XPO6, CXCL14, ZNF503, ANP32A, UCK1, LIM2, CACNG3, EIF4A3, LAMTOR3, RBM15,
PTPN3, PALM2AKAP2, WNT1, RCAN2, AXIN2, EMP2, POLR3G, TFAP4, RPRML, STK10, NUCKS1, G0S2, VEGFB, EML5, HIPK2, SNED1, CLEC12B, LUZP2, RUVBL1, GABBR2, SLC35F1, MFSD12, GVQW3, CCL7, PTCHD1,
PHGR1, RNF128, SUPT20HL1, USP17L1, CSRP1, CRIPTO3, WASL-DT, CDK17, HES4, IMMP2L, TSTD1, BATF3, MAP3K2, CADM4, GTPBP6, MEMO1, PIGP, MKNK1, MOB3C, C1QTNF6, TSPAN7, B3GNT9, LMF2, KPNA4, SMIM10L2B,
DKK3, BNC2, NAB2, NMT2, MEX3B, PXDC1, LRP11, RGPD6, TCEA2, CHRM1, SLC4A11, ADA, COX6B2, PLD6, FAM20C, MED15, PER1, ITPK1, AIFM3, SIVA1, TMEM204, PLEC, SOBP, KLHL29, TNIP2,
WNT9A, ZNF692, HHIP, MAPK11, FNIP2, CYRIA, RYK, TENM4, MAP4K1, LIMD2, SMG1, PTGR3, ARHGAP35, ICAM5, NONO, PDE10A, EHMT2, NPY4R2, DOCK6, R3HDM2, RGS19, OPRL1, RAPH1, RBMY1D, PROCA1,
EPPK1, ANKRD13B, DIP2C, SEMA5A, DAPK3, RNF145, ARL8A, STAU1, RAMP3, CBX6, SELENON, SLC22A23, GALNT9, IRF2, SMARCA1, PKDCC, WNT7A, DEAF1, DENND4B, COL18A1, QRICH2, MCFD2, NCOR2, GATD1, ELAVL3,
NLRP3, BARX1, ACVR1C, MSANTD3-TMEFF1, VSTM4, H2AZ1, CADPS, AFAP1L2, PRKACB, RBM14-RBM4, CSNK2A2, EPHA2, H3C7, TENT5A, SSH1, ANKRD10, TIGD2, CLIP1, ELF2, CORO2A, ACSL6, SMARCC1, NSFL1C, LRRC42, PNMA6F,
FAF1, RALGDS, TUBB4B, TEX261, BUB1B-PAK6, ACVR1, SIAH2, USP17L22, USP17L20, USP17L24, USP17L15, USP17L23, HBA2, ASCL2, GDPD2, GAL3ST4, PRKG1, ZNF827, FARP2, CBX2, ETV4, APLP1, CYLD, DCXR, PARD6G,
CLIP2, USP28, LRATD2, GFOD1, POTEJ, PIP5K1C, PSG8, KIRREL1, TMED1, SRSF2, PAOX, TMEM253, LPCAT4, BMF, LYPLA1, MORC2, FAM174C, DNAAF3, CACNA2D2, PNPLA1, HRH3, SMURF2, TCERG1L, RICTOR, NCOA3,
CYP2D7, USP17L4, KCTD9, IQANK1, HPSE2, FHIP1A, BPIFC, HYAL4, KLF15, SYNGR1, LARP4B, CORO1C, SLC2A13, HMGB2, GSAP, CTNNAL1, CRAMP1, ANPEP, NCOA2, PPP1R12C, EEPD1, COXFA4L2, CDK4, PANK3, WNT10A,
NFRKB, KPNA1, TCF7L2, TTC3, RAB3B, ADGRB1, MSL3, CACNB1, MAPK3, ABCA2, KLF13, CHKA, ZNF521, MPRIP, SMAD9, ALKAL2, DUSP13B, DIDO1, FRRS1L, SYNE3, NTRK3, KLF14, MCRIP1, RALGAPA2, TBC1D2B,
SH2D7, SLC35B2, ASXL2, RGS9BP, ARL3, SFXN2, POLGARF, ENOX1, BCOR, ZZZ3, MMP28, H2AB2, SCN1B, APBA1, PEAK1, CASK, ATOH7, ACVR2A, FBN3, DVL2, FOXD3, AXIN1, DIP2A, TMEM201, KCTD11,
UBE3C, SLC12A4, PPP1R2, RRAGC, FANCA, ZDHHC11B, ERO1A, ASPG, RNF130, ANKRD11, RGS11, CEP170B, MMP23B, SLC4A10, ECPAS, PACS2, NAPSA, SYNDIG1L, PROK2, TANC2, SCAF1, TMEM250, TXNDC11, NBPF10, HOXC8,
ABO, PCGF3, TNFRSF25, ADGRB2, DDHD1, AJAP1, MADCAM1, APP, EPHA6, BCL7B, KCNG1, PLPPR3, SRSF1, C1QL2, NKX2-4, FOXD2, CBX1, LRRC24, ZFAND5, FOXL2, FBXO36, TRPM5, CACNB4, RP9, DRC4,
ELL2, EIF5A2, POMGNT2, IRF2BP1, HDAC9, AKT3, SNAP29, ICMT, ALYREF, CDK11B, ADAP1, SEPHS1, LRCH2, CMTM4, NAP1L4, TMEM245, ATRN, SPPL3, ZNF148, MYCL, XKR6, PSME4, MED26, NUDT3, DESI2,
NEMP2, SELENOS, MAP4K3, FAM13A, PLLP, DUSP16, PRKAA2, PLPP3, DAGLB, PCDH10, ASIC1, ZC3H7B, CACNA1S, CREB3L4, BHLHE23, RC3H1, XKR4, INTS12, HELT, CSNK1D, USP17L30, USP17L28, USP17L5, USP17L29, USP17L26,
USP17L27, USP17L25, SPTBN1, NRP1, TMEM255A, SLC17A5, S100A14, SCPEP1, MYLK3, METTL21C, USP17L18, CCNI, PLCD1, PKD1, PSG2, CASP3, CHRNA2, BRCC3, RAB20, COPRS, SLC7A1, TBC1D16, UTS2B, COX6A2, FGFR3,
TNR, XYLT1, UXS1, TMEM200C, ZIC2, RNF19B, ECHS1, PI3, LRRK2, SLC40A1, VCX, SPATA31A3, OR2A5, RNPC3, ARRB1, NPTX2, URGCP-MRPS24, RPS6KA3, CNTN4, PCYT2, ZNF808, HOOK1, RAVER1, HNRNPU, C3,
SCML2, IL11, ICOSLG, EMILIN3, GLB1L2, GADD45B, TRPV4, DIPK1B, SIX4, RSRC1, ANKS6, FGD5, MRC2, MIPEP, RAN, INTS10, ATL2, DDX6, IRX4, SMIM29, KRABD3, ENTPD4, KCNK17, HCFC1, SLC26A1,
TIMM21, FAM78B, TEX2, PDLIM7, TMEM129, QKI, TMEM243, NFATC1, LAGE3, RIC1, POFUT2, NLGN2, SPG21, SFMBT2, ZBTB17, KCND3, CHAMP1, RUNX1T1, WRNIP1, CPSF1, TSPAN5, HELZ2, RTN2, GAS7, PFN3,
MAPK8IP2, SPG7, SLC15A4, ZNF318, GIPC1, ULK2, GPR143, SHROOM2, BEND3, CDC42EP4, ADAR, C1QL1, SOX18, FLNA, ATRX, PRKAG2, JPH1, PRIMA1, USP34, TULP1, MAP7D2, IGSF9B, ZFPM1, RGCC, RAI2,
NGF, PRDM10, KCNG3, PARD6B, LY6H, PPP2R5A, SHISA9, KLHL11, DLGAP1, CDC42BPB, PIP4P1, H2AZ2, BTBD9, PRKRA, RASGRF1, PDF, TNS3, ADAM11, AK8, UBE2E2, CCNL2, TMEM52, FLII, PTPRS, HMGCL,
ABR, SATB1, KCNQ1, GSC2, BHLHE41, ADI1, ATP5ME, FAM168B, KLF6, EEA1, PRKD3, LRRK1, PABPC1L2B, DBNDD1, GAS1, ANKRD40, COL23A1, ZNF513, EIF2AK2, TMEM200B, FOXO3, U2AF1, GDNF, NCAPD3, LNX2,
TOX, PRICKLE2, IER5L, SF3A2, UBE2R2, ADGRL3, MAD1L1, GNB1L, RTL10, PRKAR1B, KANK2, BMP2K, CHN1, ERCC6L, FAM50A, RRP1B, SALL1, FGF19, PRKAR2A, ANKRD33B, ACYP2, BPNT2, ZFR2, LHX6, DOCK9,
KRT85, ZNF275, ALOX15, RNASEH1, ASMT, HMGCS1, CA10, NRG4, TMEM266, PTAR1, HAGH, ZNF281, TP53BP2, FAHD1, CRTAC1, TMEM119, SCAI, RBM4B, PROC, SF1, HBA1, TMEM41B, MTUS1, RNF149, ARPIN-AP3S2,
RBBP7, CARD16, NADK2, SCYL3, HOXA4, SOX9, ACBD5, MPPED2, IRAK4, PUS7L, CAMSAP3, USP17L21, USP17L19, USP17L12, USP17L11, MTDH, KIF5B, SYN3, CCSER1, APEH, PRKCE, PAX5, ANKRD60, FGF23, ZNF404,
KANK3, FAM53A, CHRM2, SETX, GARIN4, ID4, ASB9, NAIF1, B4GALNT4, JAKMIP1, BPI, HIF3A, DNM3, KMT5C, CAMK2G, PARP12, ADCY2, CYB561, MSLN, XPNPEP1, REPS1, CCDC57, SOX8, LMF1, HEG1,
HIP1, GRIN3B, RBX1, NOM1, RAB1B, NINJ1, MBD4, ATXN2L, ETNK2, GBA2, MSMO1, UBALD1, CXCL12, CEP43, ZNF511, TRAM1, ERLIN1, LOC390937, EHBP1L1, PTGES2, ZCCHC14, HACD1, SLC41A2, RHOA, VAMP3,
STK32C, TLR5, UBXN6, ZNF732, SYNRG, DCLK3, CLUL1, INSM1, KMT2D, KLF2, MBD5, TOLLIP, ABHD12, GCNA, TMEM185B, SLC12A7, LRRC14, PPP1R3F, FBXO31, WNT6, SLC35D3, UBE3A, TRPM7, DAGLA, RRAD,
CDIP1, ZNF784, IGSF3, POTEF, TUBB2A, TEX15, EPS15L1, ACOT7, SLC16A10, FBXW4, UNCX, PHYHIP, SSBP2, MKRN1, RRM2B, OGFOD3, BMP8B, POLR3H, NCAPG2, ETV6, LZTS3, ANXA11, SCMH1, TRMT61A, WEE2,
DENND11, DRAP1, DHCR24, FBXO15, NRBP2, INSM2, IVNS1ABP, SYN2, GDF10, FAM76B, ZNF248, SCARF2, TMEM158, PRSS12, ZFTA, VEZF1, BLTP2, LPIN2, ADD2, MIXL1, HOXC10, CHST14, DSTYK, GNPTAB, CSNK1G2,
RNF103-CHMP3, TUSC1, ZNF703, TLCD4-RWDD3, RAB6B, MTHFD1L, SCAF4, CPNE2, CXCL16, LRRC45, TLE5, PJVK, DDX19B, AARS1, E2F8, RAP1GDS1, COPZ2, SAMD11, KCTD21, COL7A1, FAM135B, NCKIPSD, PCNX2, PDE4C, PLAGL1,
SLC30A1, PPY, PPDPF, ADAMTS8, IGFBP7, DISP2, DUSP2, BCLAF1, NHSL1, ATP9A, PTGER1, CPEB2, USP32, VPS9D1, WDR86, ID2, AIFM2, POU6F1, TM9SF3, P4HB, MTMR12, SELENOW, TMTC4, RHOG, MZT2A,
H2BC4, CARNMT1, DGCR2, TCF25, VWCE, ZNF146, ORC4, NKX3-2, NHEJ1, PDE7A, TESK1, SNTG2, FXR2, DHPS, BRSK2, FOXL2NB, CYBC1, TEX9, RBMY1J, FN1, STK40, KLHL2, SCGB3A1, ABI1, TAPT1,
TDRP, TP73, EBF3, FANCB, MOSPD2, NANP, FEM1C, EFS, TRIR, ASTN2, ASAP3, SMARCD3, TAOK3, PSMG2, OAT, MGAT4B, DSC3, RSPO3, NDUFAB1, DENND5A, NTSR2, GNPTG, INO80D, MAPK9, PIK3CB,
SCN3B, DGKE, AK6, CCDC6, SSC5D, FBXL20, CCNE2, B4GALNT1, QDPR, ARMC6, PNMA6E, ASAP1, PPP2CA, STX2, FZD5, ARGLU1, USP24, MAP3K15, MAN1A1, SAP30, MMP17, TACC3, FYTTD1, SESTD1, OTUD1,
KDF1, PPP4R3A, WBP4, SERINC5, STARD7, NIPSNAP1, MIER2, KATNAL1, USP35, ZDHHC20, SLBP, IRF2BPL, NOC4L, IGF1R, VCP, ZC3H12A, CLOCK, ABCA5, RIMKLA, GDPD5, PTPRK, LGR4, SYT3, GNG12, ZCCHC2,
PIP4K2A, LSM14A, NT5DC3, KCNK1, COL4A3, LHX9, LRRC59, CASTOR2, SGCB, GNPDA1, TMEM25, SFR1, TLX3, DHFR, ELOVL7, WAPL, GUCY1A2, DEDD, ZC3HAV1L, USP22, CDK19, NDUFB10, MUSTN1, POTEB3, GRIN2B,
KANK4, PLA2G4A, MCF2L2, USP17L13, JADE3, NPFFR1, THBS1, TBC1D22A, CSMD2, ANKFN1, MXD4, PTCHD4, GIMAP5, MYCT1, UGT1A6, KRTAP22-2, SLC25A25, KDM1B, TPMT, OMA1, FOXJ3, LAMC1, MYL9, ZNF511-PRAP1, GPR157,
KLHL14, TUB, CYB5R3, TMEM54, SPIN2B, SPON2, SLC7A2, CARD19, PPIP5K1, ANKRD36B, NOP56, PRR12, PNPLA5, FAM120A, FAM47E-STBD1, GFPT1, MCOLN3, FOXO6, SLC17A7, GRIK4, MYH9, CAPRIN1, TMEM151A, TREX2, ASB13,
HMGN1, CDC37, CKAP5, EP400, ZSWIM6, CSK, KCNQ2, MSANTD2, GLT8D1, PPFIA1, ITGB1BP1, BEND7, LYSMD2, TMOD2, TBL2, SYNE1, DDTL, ERRFI1, PITPNM2, CELSR1, TJP2, CLDND1, RECQL4, PACS1, PGGHG,
HEY1, ITIH5, ADAMTS20, MEGF11, TMEM120A, RAP2B, TNFSF4, GCSH, CCNK, TMEM215, TSEN54, CERS6, CPAMD8, IRX3, HS3ST6, C1QTNF12, MIMS2, PPP6R1, ZNF813, SEC63, PCDHA4, FGF3, RHEB, FOSL1, BAG1,
ABCD1, CUX1, QTMAN, LOC100288966, COTL1, DTNB, CASKIN2, GPR155, HNRNPL, ENO1, R3HDM4, PDLIM1, ATP2B3, LHX3, DNM1, PABPC4, TELO2, CIMIP3, VPS28, KRI1, AHI1, CSNK1G1, MAP3K5, SLC5A7, GRIFIN,
SLC35E2B, SQLE, DHX9, FBXW5, PHKA2, KYAT1, SOX21, ACSL1, PHC2, ZNF804A, ARFGEF2, SH2D5, PAQR9, FN3KRP, TRIM37, USP4, KLF10, ZNF445, VIPR2, GRIP2, TRAM2, PMPCA, ENTR1, NRTN, RPS6KA5,
ACAN, MACROH2A1, MAGI3, PKMYT1, SEZ6L, FBH1, PWWP2B, CKB, CCZ1B, SAFB, LINGO1, SEMA7A, DUSP4, GABRD, TSEN34, NINL, PTPRG, UBIAD1, MEF2D, CDC42BPA, TXN2, ONECUT2, DICER1, PODXL2, AP1S2,
BMPR2, COASY, FRA10AC1, ARVCF, NHSL3, PLPP2, MAPT, NRARP, THEM6, SLC4A7, FAM181B, IER2, STX10, MXRA7, NOXA1, SMIM39, NEURL4, SDK1, DPY19L1, CHLSN, BCL6B, SLC12A6, CT45A7, RGMA, FANK1,
DHX32, PNMA6A, KLF3, MAD2L2, NAT9, SLC38A12, KCNA1, AP3D1, FAM20A, SNX3, SRCIN1, MPST, SEMA6B, PNMA3, LINGO2, ZNF704, ADGRA3, DENND2D, SEL1L2, MYLK, SLC22A15, BTBD1, SNTA1, ERFE, TSR3,
RBMY1B, SCT, HDAC4, CYBA, RAB4A, FGF18, SHMT1, NOTCH3, YIF1A, MPC2, SPIRE1, POLA2, MSI1, CHST8, MCM7, SAV1, CPEB3, SDCCAG8, GPR37, PRDM14, STAC2, HPS1, FOXE1, RIC8A, SLC25A33,
TAF9, SLC6A8, CDX1, DNPEP, ZBED1, DHRSX, L3MBTL4, CNIH2, PGM2L1, TSHZ3, KPNA5, EFNA2, ELOVL1, BEND6, TRIO, NGB, SNX25, SAMD4A, LATS1, ABCB10, CPSF4, EIF2A, ADAM12, SLC1A6, VKORC1L1,
NFKBIA, TUBA1B, SLAIN1, SH3RF3, RAB22A, CSTB, CD99, UBR5, STARD13, GRM8, GRIN2C, TMEM238, TAF10, SLC6A20, SUGP2, SHISA2, PIM3, ATP6V1E2, DYNLT2B, TRIM47, CEP57, EXOSC6, GALNS, LRRC4, CKS2,
PCID2, PKP3, DDX51, MB21D2, PPP1R9B, SLC6A4, ATP2A3, MMP15, NSMF, THAP7, SMIM43, ZNF260, PIGZ, CDH15, HOXA11, BMP7, WNK3, APCDD1, KIAA0753, TXNDC17, SUSD1, SVIP, FAM219A, JMJD8, YRDC,
NR2C2, CELF4, SETD2, TEC, PHF12, BCL11A, TMDD1, TIMM13, SIK3, POLR2L, RHBDF1, CIMAP1D, HAND2, RIPK4, ADAM23, TMEM130, ZNF622, TMEM65, CLDN25, YY1AP1, NLRP2B, STKLD1, DISC1, CNTFR, DUS1L,
PPHLN1, YAF2, SPOP, UBE2S, DNMBP, STX1B, CHST15, CIMIP2C, MSH3, TMEM150A, USP39, RILPL1, PTHLH, SHISA8, USP17L10, CRY1, TBC1D9, CDC50B, TMSB15B, MRPS35, SH2D6, INPP5K, NDUFAF6, FAM193A, ZNF746,
RAPGEF5, PTTG1IP, KIF17, MYOM3, XPO4, USP17L17, SCARB2, TMEM222, HNF1A, ILDR2, MAEL, MANBA, NIPA1, ATP6V0A2, FAM81A, SRSF11, LRRC40, RNF215, SEC22C, EGR1, GJA4, NECAB3, LCN8, MANEAL, MTA1,
NT5C3A, PSIP1, POLR2E, SMAGP, PHF21A, SLC24A3, CHTF18, FOXP4, CDK6, CISD3, SGPP1, CYP27C1, RPS2, ATXN3, FBXL8, WDR81, B4GALT6, MCF2L, FOXI3, PCBD1, BOD1L1, SP9, PRDM15, TLCD3A, GLDC,
ZMAT3, PPIL6, NCALD, PRKX, SDC4, TPTEP2-CSNK1E, SCGB1D1, SLC52A2, USP36, ZNF516, GK, SMAD7, GSG1L, GPX1, ABHD11, FNDC4, PPA1, PBX3, ACTN1, MINDY4, FUOM, DDAH2, FNDC10, ARF3, ZFP36L2,
TCF20, CEP95, ARHGAP17, CSRNP2, TERT, IRS2, PLXNB2, USP37, CNOT9, GOLGA3, PSCA, DHRS13, SYPL1, FANCE, GALNT18, NPIPA2, FRMD3, SLC9A7, EVL, HEXD, TOX3, COMMD7, INSYN2A, ZSCAN1, GNA11,
TOX4, CD151, ALG2, SEC61B, GATA5, XYLT2, VGLL3, DOP1B, LRRC23, TMEM256, DBN1, IL13, CDK13, FAM169A, CBL, CPSF3, ZBTB7A, ZNF280D, FRMD4B, HTR1D, TKT, ISYNA1, RGL2, SERBP1, ACTR10,
TMEM61, MDGA2, COL5A3, ZDHHC14, ARFGAP2, TYSND1, TTC13, ARV1, RDX, C8G, LONRF2, HCST, TEX38, WASF1, CDC40, GTF2H5, CDC42BPG, BACH2, NTAQ1, FKBP10, SIPA1L3, IKZF2, MBOAT7, RFTN1, LRFN5,
BLMH, SH3BP2, BCL10, LEF1, SETD3, MYO18A, ACAA1, TMEM171, PLCB2, RABGAP1L, CTDP1, FBP1, SH2D3A, ODAD2, PPFIA3, CUX2, RBBP8NL, RMND5A, LIN54, FTH1, SRD5A1, NSUN2, ZDHHC21, ADCYAP1R1, TCTA,
PABPC1, BRF1, PANK1, GLRX2, SLC35D4, PPP1R14B, EXD3, TCEA3, REL, F3, EPHA8, SHOX2, FOXK2, ZNF362, EDIL3, FSTL4, FAM246A, KCNQ4, ELL, GTF2A1, SNAPC4, GAMT, PDIA3, TNFRSF13C, FBRSL1,
SKIDA1, FGF11, MEGF9, ATXN7L3, FBXW7, AURKAIP1, KCNB2, SNX4, CDKN2D, RARRES2, REEP2, COQ2, UBTF, CDK20, RAB11FIP1, TP53INP1, ONECUT1, KDM7A, SOX7, TSSK3, WDR27, ELOB, ATOSB, ELOVL6, NMUR1,
MCUR1, SOX4, PRDM12, CC2D1B, GPR176, RAB11FIP4, WDSUB1, TEX10, CD164, ABCD3, BMP2, ATE1, ROGDI, TMCO6, TSPAN10, SLC22A17, NPTX1, HID1, GAL3ST3, BAHD1, WFDC5, GNG13, ZYX, AP4M1, TMEM248,
FAT1, NR2F6, TPSG1, TMUB1, RAPSN, SLC7A10, TGFBRAP1, ICA1L, RPL15, CEP104, FAM240C, GPM6A, ACVR1B, UBE2J2, SPTBN4, PARP1, SUSD4, SORBS1, ADAMTS17, RTN4RL1, HBEGF, MTMR7, LEMD1, DZIP1L, ANKRD16,
YWHAE, ELOVL5, DCBLD2, ALKBH4, LRWD1, ANO9, LRRC26, SLC16A6, TBC1D32, PXMP2, POLE, KLF12, RAD17, DCTN1, MYBBP1A, WIPF1, BEAN1, DST, AGPAT2, EMC6, NTNG2, SFXN4, SEPTIN11, ALAD, TASOR,
C1QTNF8, YWHAB, HMGA2, REV3L, EPN1, NR2C1, ZNF566, MOCOS, CARS1, ESRRG, FAR2, PLEKHA2, DIPK2A, LAMP2, ZFP36L1, PDXK, ABCB6, ATP5F1D, NHERF1, AKAP10, HSPE1, KCNA3, RNF122, UBE2G1, WRAP73,
LIN9, SOWAHD, SOX11, TMEM160, WIPI2, B4GALT5, EEF1AKMT2, SSH3, ST3GAL1, SLC35D1, RASAL2, MTA2, STX1A, ABHD15, ZNF12, PRPF31, USP15, LYPD2, BET1L, CCNE1, EIF3J, NTN4, SMG6, CABLES2, FAM168A,
BID, SMCHD1, DHRS12, TLE1, SLC7A4, CFAP119, ENAH, MELTF, TMEM237, SLC19A2, AKR1B1, OAZ2, STIL, TMEM132D, PLA2R1, MTA3, ALS2CL, TMIE, MRPL41, PPIC, ZIM2, PEG3, BICRAL, CCDC93, RTN4RL2,
PCOLCE2, SHC3, SACK1H, ENTPD5, BBOF1, MIMS1, RNMT, PTGER4, SRMS, REXO1, TBC1D5, KCNE3, DOCK1, THSD7A, SLC30A4, DYNLL1, PRAG1, TTC39B, NPDC1, RCC1L, MRGBP, INTS1, PI4KA, ATP6V1A, MMACHC
